Gene set: IKS1
Species: Saccharomyces cerevisiae
Database: YeastEnrichr library PPI Hubs BioGRID 2018
Set type: interaction partners of the named gene

Genes (71):
- ACL4 (Acl4p)
- ALA1 (alanine--tRNA ligase)
- AVO1 (Avo1p)
- CCR4 (CCR4-NOT core exoribonuclease subunit CCR4)
- CDC11 (septin CDC11)
- CDC15 (serine/threonine protein kinase CDC15)
- CDC5 (polo kinase CDC5)
- CLC1 (clathrin light chain CLC1)
- CMR3 (Cmr3p)
- CPR7 (peptidylprolyl isomerase CPR7)
- CSN9 (Csn9p)
- CTF19 (Ctf19p)
- CUP1-2 (metallothionein CUP1-2)
- CWP2 (Cwp2p)
- DBP2 (DEAD-box ATP-dependent RNA helicase DBP2)
- DON1 (Don1p)
- DSK2 (ubiquitin domain-containing protein DSK2)
- EBS1 (Ebs1p)
- EKI1 (bifunctional choline kinase/ethanolamine kinase EKI1)
- GTR1 (Rag GTPase GTR1)
- GUS1 (glutamate--tRNA ligase GUS1)
- GYL1 (Gyl1p)
- HRP1 (Hrp1p)
- IMH1 (Imh1p)
- ISW1 (chromatin-remodeling ATPase ISW1)
- LIA1 (deoxyhypusine monooxygenase)
- MLS1 (malate synthase MLS1)
- MPS3 (Mps3p)
- MTW1 (MIND complex subunit MTW1)
- NAB6 (Nab6p)
- NAM7 (ATP-dependent RNA helicase NAM7)
- NCB2 (negative cofactor 2 transcription regulator complex subunit NCB2)
- NKP1 (Nkp1p)
- NKP2 (Nkp2p)
- NQM1 (sedoheptulose-7-phosphate:D-glyceraldehyde-3-phosphate transaldolase NQM1)
- NSL1 (MIND complex subunit NSL1)
- NUP49 (FG-nucleoporin NUP49)
- NUP53 (FG-nucleoporin NUP53)
- NUT2 (mediator complex subunit NUT2)
- PAT1 (deadenylation-dependent mRNA-decapping factor PAT1)
- PBP4 (Pbp4p)
- PEX19 (Pex19p)
- PFS1 (Pfs1p)
- POM152 (Pom152p)
- PUF3 (mRNA-binding protein PUF3)
- QRI1 (UDP-N-acetylglucosamine diphosphorylase)
- RIE1 (Rie1p)
- RNR4 (ribonucleotide-diphosphate reductase subunit RNR4)
- RPC19 (DNA-directed RNA polymerase core subunit RPC19)
- RPL6A (60S ribosomal protein eL6 RPL6A)
- RPN2 (proteasome regulatory particle base subunit RPN2)
- RPP2B (ribosomal protein P2 RPP2B)
- RTR1 (RNA polymerase II subunit B1 CTD phosphatase RTR1)
- SCT1 (bifunctional glycerol-3-phosphate/glycerone-phosphate O-acyltransferase SCT1)
- SES1 (serine--tRNA ligase SES1)
- SHE2 (She2p)
- SIS1 (type II HSP40 co-chaperone SIS1)
- SRB7 (Srb7p)
- SRS2 (DNA helicase SRS2)
- SST2 (GTPase-activating protein SST2)
- STI1 (Hsp90 cochaperone STI1)
- TOM70 (protein channel TOM70)
- TPD3 (protein phosphatase 2A structural subunit TPD3)
- TRM13 (tRNA:m4X modification enzyme)
- VAM6 (Vam6p)
- VTA1 (Vta1p)
- YHB1 (flavohemoglobin)
- YHR214C-C (gag protein)
- YLR287C (uncharacterized protein)
- YML045W-A (gag protein)
- YRR1 (Yrr1p)
